thymus hyperplasia
Mus musculus (genes given as human orthologs), Harmonizome dataset MPO Gene-Phenotype Associations

Enlargement of the thymus. (Human Phenotype Ontology, HP_0010516)

Link: http://www.informatics.jax.org/searches/Phat.cgi?id=MP:0000708
Set type: phenotype
Association: gene-phenotype associations from phenotyping studies of knockout mice
Measurement: association by various assays depending on phenotype

Genes (25):
- ADRM1 (ADRM1 26S proteasome ubiquitin receptor)
- BHLHE40 (basic helix-loop-helix family member e40)
- CDKN1B (cyclin dependent kinase inhibitor 1B)
- CDKN2A (cyclin dependent kinase inhibitor 2A)
- CDKN2C (cyclin dependent kinase inhibitor 2C)
- CISH (cytokine inducible SH2 containing protein)
- CYLD (CYLD lysine 63 deubiquitinase)
- ERAP1 (endoplasmic reticulum aminopeptidase 1)
- FOXN1 (forkhead box N1)
- HLA-DQA1 (major histocompatibility complex, class II, DQ alpha 1)
- IL10 (interleukin 10)
- IL2RG (interleukin 2 receptor subunit gamma)
- KLF13 (KLF transcription factor 13)
- LCN2 (lipocalin 2)
- NFATC2 (nuclear factor of activated T cells 2)
- PTPN22 (protein tyrosine phosphatase non-receptor type 22)
- PTTG1 (PTTG1 regulator of sister chromatid separation, securin)
- RNASEL (ribonuclease L)
- SAC3D1 (SAC3 domain containing 1)
- SIT1 (signaling threshold regulating transmembrane adaptor 1)
- SOAT1 (sterol O-acyltransferase 1)
- STK4 (serine/threonine kinase 4)
- TBATA (thymus, brain and testes associated)
- TNFSF10 (TNF superfamily member 10)
- VDR (vitamin D receptor)
